GO term: centriole elongation
Species: Drosophila melanogaster
Database: Gene Ontology annotations
Description: The centrosome organization process by which a centriole increases in length as part of the process of replication.
Identifier: GO:0061511
Parent terms: is a cell cycle process; part of centriole replication
Aspect: biological process
Evidence codes: IBA biological aspect of ancestor; IMP mutant phenotype

Genes annotated directly (4):
- Cep97 (Centrosomal protein 97kDa): involved in, IMP PMID:27185836; IMP PMID:37729913
- CG10137 (uncharacterized protein): involved in, IMP PMID:37729913
- Cp110 (Centriolar coiled coil protein 110kDa): involved in, IMP PMID:37729913
- Sas-4 (Spindle assembly abnormal 4): involved in, IBA
